Disease: Neu-Laxova syndrome due to 3-phosphoglycerate dehydrogenase deficiency
Species: Homo sapiens
Database: Orphanet rare diseases and associated genes
Identifier: ORPHA:583607
Parent terms: is a Neu-Laxova syndrome

Associated genes (1):
- PHGDH (phosphoglycerate dehydrogenase): disease-causing germline mutation(s) (loss of function), PMID:24836451
